# BL6535 (TRAF3IP1)

Organism: Homo sapiens
Source: Harmonizome dataset NURSA Protein Complexes
Set type: protein complex
Association: protein-protein complex associations by identification of protein in complex recovered using IP-MS
Measurement: protein complex by immuno-precipitation followed by mass spectrometry

Genes (157):
TUBA1C, HSPA9, RUVBL1, DDB1, RFC4, CHERP, PRKAR2A, HSPA5, DLAT, CARM1, SNRPA, HDAC2, TUBA3E, HSPA8, DDX21, DDX3Y, EEF1A1, USP39, BAG2, DPYSL3, ALYREF, CCT4, U2AF1, TPM2, DPYSL2,
PRPF6, STK25, SFPQ, LGALS7B, SNRPA1, RPL8, CEP170, ACTB, HSP90AB1, HSPB1, HSPA2, CCT2, HSPA1B, UBQLN4, ACTG2, RUVBL2, RPL17, SF3B1, EPRS1, RBBP7, EIF4A1, DDX17, MAD1L1, FLNA, HSP90AA1,
VIM, CWF19L2, MIDEAS, PRPF31, DPYS, TUBB4B, EFTUD2, RPS3, NAT10, HSPA1L, UBA52, EXOSC10, NUMA1, PDHX, CDC5L, PCBP2, TUBB6, IARS1, PCMT1, EEF1G, MYH9, CSNK2A2, HSPA1A, GSTP1, EXOSC2,
TRIM21, ACTL6A, HSD17B4, DHX15, TMOD3, TRIP13, DHX9, RAB3GAP1, GCC1, SF3B2, SF3A1, SNRPB2, EXOSC4, ATE1, NFYA, RAD50, EEF1A2, C4B, DLST, MTREX, ZMYM2, CCT8, UBQLN1, DCD, HNRNPU,
POLDIP3, ERC1, RPL11, RPL7, KARS1, LMNA, LCN1, DLD, RAD51, U2SURP, TUBB2A, NOLC1, PDCD10, TOP2B, INTS13, ACTG1, CPD, CSNK2B, PIH1D2, NUCLEOLIN, EEF1D, FKBP15, NPM1, TOP2A, LYZ,
KDM1A, SF3B3, MKI67, DSP, HNRNPR, LARS1, USP25, RPL13, EMSY, PRPF3, PRPF4, RPS4X, RCOR1, TUBB, RBM17, RARS1, SNRPN, TUBA4A, HDAC1, MYL6, CCDC6, DNTTIP1, HSPA6, DBT, PCBP1,
EIF4A2, POLR2E, PRPF19, HCFC1, FLNB, NDRG1, DARS1
